# sphingolipidosis

Organism: Homo sapiens
Source: Harmonizome dataset GWASdb SNP-Disease Associations
Set type: disease
Association: gene-disease associations by manual GWAS curation
Measurement: genetic association by data aggregation from genome-wide association and other genetic association studies

Genes (21):
- LOC100130357 (uncharacterized LOC100130357)
- TBC1D7 (TBC1 domain family member 7)
- PACRG (parkin coregulated)
- NTRK3 (neurotrophic receptor tyrosine kinase 3)
- ADAM12 (ADAM metallopeptidase domain 12)
- ANGPT4 (angiopoietin 4)
- CLN8 (CLN8 transmembrane ER and ERGIC protein)
- SCN9A (sodium voltage-gated channel alpha subunit 9)
- PTPRM (protein tyrosine phosphatase receptor type M)
- MICAL3 (microtubule associated monooxygenase, calponin and LIM domain containing 3)
- LPAR1 (lysophosphatidic acid receptor 1)
- TNS3 (tensin 3)
- RBFOX1 (RNA binding fox-1 homolog 1)
- HAND2-AS1 (HAND2 antisense RNA 1)
- GABRG2 (gamma-aminobutyric acid type A receptor subunit gamma2)
- PRKCE (protein kinase C epsilon)
- CRX (cone-rod homeobox)
- SCNN1A (sodium channel epithelial 1 subunit alpha)
- KIAA1671 (KIAA1671)
- ANK2 (ankyrin 2)
- NHERF2 (NHERF family PDZ scaffold protein 2)

Link: http://jjwanglab.org/gwasdb/gwasdb2/gwasdb2/go_trait/DOID:1927
